Organism: Rattus norvegicus
Source: Gene Ontology annotations
Aspect: cellular component
Evidence codes: IBA biological aspect of ancestor; IDA direct assay; IEA electronic annotation; ISO sequence orthology

Genes annotated directly (8):
- Abhd11 (abhydrolase domain containing 11): part of, IEA; ISO
- Bckdk: part of, IDA PMID:1377677
- Dld: part of, IDA PMID:3571202; IBA; IEA; ISO
- Dlst (dihydrolipoamide S-succinyltransferase): part of, IDA PMID:3571202; IDA PMID:9405249; IEA; ISO
- Kat2a (lysine acetyltransferase 2A): colocalizes with, IEA | part of, ISO
- Kgd4: part of, ISO
- Ogdh: part of, IDA PMID:3571202; IBA; IEA; ISO
- Ogdhl: part of, IBA

GO term: oxoglutarate dehydrogenase complex
A multi-enzyme complex that catalyzes the oxidative decarboxylation of alpha-ketoglutarate (also known as 2-oxoglutarate) to form succinyl-CoA. The complex comprises multiple copies of three enzymes referred to as E1, E2 and E3: oxoglutarate dehydrogenase (lipoamide) (E1), dihydrolipoamide S-succinyltransferase (E2) and dihydrolipoamide dehydrogenase (E3). Additional proteins may also be present.
Identifier: GO:0045252
Synonyms: alpha-ketoglutarate dehydrogenase complex; dihydrolipoamide S-succinyltransferase complex; KGDHC
Parent terms: is a tricarboxylic acid cycle heteromeric enzyme complex; is a alpha-ketoacid dehydrogenase complex; is a transferase complex
